nonfunctional rRNA decay
Macaca mulatta, Gene Ontology annotations

An rRNA catabolic process that results in the targeted detection and degradation of aberrant rRNAs contained within translationally defective ribosomes, thereby acting as a quality-control system.

Identifier: GO:0070651
Parent terms: is a rRNA catabolic process
Aspect: biological process
Evidence codes: IEA electronic annotation

Genes annotated directly (2):
- RIOK3 (RIO kinase 3): involved in, IEA
- RNF10 (ring finger protein 10): involved in, IEA
